# KEGG_MEDICUS_REFERENCE_RETRIEVAL_OF_THE_LYSOSOMAL_SORTING_RECEPTORS_FROM_THE_ENDOSOME

Organism: Homo sapiens
Source: MSigDB 2026.2.Hs, KEGG MEDICUS pathways

Pathway Definition from KEGG: M6PR,SORT1(endosome) -- (RAB7A+CLN3+CLN5+Retromer) -> M6PR,SORT1(TGN). Retrieval of the lysosomal sorting receptors from the endosome. Pathway ID: N02016. Pathway type: Reference. Pathway class: nt06550 Lysosome biogenesis.

Members (9):
- VPS29 (VPS29 retromer complex component)
- SORT1 (sortilin 1)
- CLN3 (CLN3 lysosomal/endosomal transmembrane protein, battenin)
- VPS26B (VPS26 retromer complex component B)
- VPS26A (VPS26 retromer complex component A)
- RAB7A (RAB7A, member RAS oncogene family)
- CLN5 (CLN5 lysosomal BMP synthase)
- M6PR (mannose-6-phosphate receptor, cation dependent)
- VPS35 (VPS35 retromer complex component)

Exact source: N02016
